chromosome organization (GO:0051276)
Drosophila melanogaster, FlyEnrichr library GO Biological Process GeneRIF Predicted zscore

Set type: genes predicted for the term from their co-expression with genes already linked to it

Genes (22):
BubR1, Cap-D2, Cenp-C, Chro, CoRest, dup, egg, mbt, Mgtor, nito, Nopp140, polo, polybromo, Prp40, pzg, rig, Sas-4, Sfmbt, Top1, Top2, Tudor-SN, woc
